Set: mitotic spindle checkpoint (GO:0071174)
Species: Danio rerio
Database: FishEnrichr library GO Biological Process 2018
Set type: genes annotated to a Gene Ontology biological process

Genes (11):
bub1, bub1ba, bub1bb, bub3, klhl22, mad1l1, tpra, tprb, znf207a, znf207b, zw10
